Organism: Mus musculus
Source: miEAA, GO Annotations indirect mature

microRNAs (20):
- mmu-miR-692
- mmu-miR-470-5p
- mmu-miR-3073a-5p
- mmu-miR-15a-5p
- mmu-miR-7b-5p
- mmu-miR-499-5p
- mmu-miR-362-5p
- mmu-miR-3961
- mmu-miR-466l-5p
- mmu-miR-679-5p
- mmu-miR-3059-5p
- mmu-miR-466i-5p
- mmu-miR-190a-5p
- mmu-miR-466k
- mmu-miR-1933-5p
- mmu-miR-466d-5p
- mmu-miR-324-3p
- mmu-miR-686
- mmu-miR-881-3p
- mmu-miR-149-5p

microRNA set: telomere capping (GO:0016233)
